Set: MP:0000965 abnormal sensory neuron morphology
Species: Mus musculus
Database: Enrichr library MGI Mammalian Phenotype 2017
Set type: genes associated with a phenotype

Genes (14):
- Gars1 (glycyl-tRNA synthetase 1)
- Ntf3 (neurotrophin 3)
- Lgals1 (lectin, galactose binding, soluble 1)
- Olig2 (oligodendrocyte transcription factor 2)
- Retreg1 (reticulophagy regulator 1)
- Prph (peripherin)
- Sox10 (SRY (sex determining region Y)-box 10)
- Nefh (neurofilament, heavy polypeptide)
- Shc2 (SHC (Src homology 2 domain containing) transforming protein 2)
- Erbb2 (erb-b2 receptor tyrosine kinase 2)
- Drgx (dorsal root ganglia homeobox)
- Asic3 (acid-sensing ion channel 3)
- Dst (dystonin)
- Runx3 (runt related transcription factor 3)
